# nucleus

Organism: Candida tropicalis MYA-3404
Source: Gene Ontology annotations
Aspect: cellular component
Evidence codes: IEA electronic annotation

A membrane-bounded organelle of eukaryotic cells in which chromosomes are housed and replicated. In most cells, the nucleus contains all of the cell's chromosomes except the organellar chromosomes, and is the site of RNA synthesis and processing. In some species, or in specialized cell types, RNA metabolism or DNA replication may be absent.

Genes annotated directly: located in, IEA (294):
AAF1, ABD1, ACE2, AFT2, AHR1, ARG81, ARG83, ARO80, ASF1, ASG1, ASH1, BCY1, BMS1, BRF1, BUB1, BUD31, CAP1, CAS1, CAS5, CCN1, CDC14, CDC46, CDC47, CLB2, CLB4,
CPH1, CPH2, CRZ1, CSM3, CTA4, CTA7, CTA8, CTF1, CTF5, CTRG_00118, CTRG_00150, CTRG_00201, CTRG_00333, CTRG_00410, CTRG_00454, CTRG_00503, CTRG_00538, CTRG_00586, CTRG_00635, CTRG_00679, CTRG_00701, CTRG_00767, CTRG_00782, CTRG_00844, CTRG_00904,
CTRG_00972, CTRG_01168, CTRG_01241, CTRG_01279, CTRG_01366, CTRG_01416, CTRG_01791, CTRG_01802, CTRG_01809, CTRG_01975, CTRG_01992, CTRG_02042, CTRG_02136, CTRG_02152, CTRG_02199, CTRG_02218, CTRG_02226, CTRG_02252, CTRG_02271, CTRG_02369, CTRG_02522, CTRG_02619, CTRG_02669, CTRG_02712, CTRG_02866,
CTRG_02872, CTRG_02882, CTRG_03179, CTRG_03210, CTRG_03281, CTRG_03283, CTRG_03391, CTRG_03547, CTRG_03566, CTRG_03606, CTRG_03961, CTRG_03994, CTRG_04082, CTRG_04130, CTRG_04230, CTRG_04300, CTRG_04500, CTRG_04509, CTRG_04538, CTRG_04592, CTRG_04734, CTRG_04739, CTRG_04782, CTRG_04792, CTRG_04853,
CTRG_05058, CTRG_05237, CTRG_05298, CTRG_05299, CTRG_05491, CTRG_05587, CTRG_05610, CTRG_05808, CTRG_05822, CTRG_05903, CTRG_05933, CTRG_05934, CTRG_05983, CTRG_06067, CTRG_06236, CUP2, CWT1, CZF1, DAL81, DOT1, EAF3, EAF7, ECM22, ELA1, ELF1,
ENO1, ENP2, ESA1, ESP1, FCR1, FGR27, FKH2, GAL4, GCN5, GLC7, GRF10, GTR1, HAL9, HAP2, HAP31, HAP42, HAP43, HAT1, HAT2, HHF1, HHF22, HIR1, HOG1, HST1, HTA1,
HTA2, HTA3, HTB1, HXK1, ISW2, LEU3, LHP1, LYS14, LYS142, LYS143, LYS144, MAC1, MAF1, MCM2, MCM3, MCM6, MET6, MEX67, MGM101, MIG1, MLH1, MPP10, MRE11, MRR1, MRR2,
MSN4, MTW1, NAP1, NGS1, NIP7, NOT3, NOT5, NPL3, NRM1, ORC1, ORC4, PHO4, POB3, POL2, POL32, POP2, PPR1, PPT1, PRX1, PSF2, PUT3, RAC1, RAD10, RAD14, RAD18,
RAD2, RAD23, RAD3, RAT1, RBF1, RCK2, REP1, RFA1, RGT1, ROB1, RPA135, RPN4, RPO21, RRS1, RTF1, RTG1, RTG3, SAS2, SAS3, SEF1, SEF2, SEN1, SET2, SET3, SFL1,
SFL2, SIR2, SKN7, SPB1, SRR1, SSU72, STB5, STP2, SUC1, SUT1, TAC1, TAF14, TAF60, TCC1, TEA1, TEC1, TERT, TFB3, TFG1, TPK1, TPK2, TRX1, TSR1, UGA3, UGA32,
UGA33, UME6, UME7, UPC2, WAR1, WH11, WOR1, WOR2, WOR3, WOR4, YAF9, YAK1, YCS4, YOX1, YPD1, ZCF1, ZCF10, ZCF11, ZCF13, ZCF14, ZCF15, ZCF16, ZCF17, ZCF19, ZCF20,
ZCF21, ZCF22, ZCF23, ZCF24, ZCF25, ZCF26, ZCF27, ZCF29, ZCF3, ZCF30, ZCF31, ZCF32, ZCF38, ZCF39, ZCF4, ZCF5, ZCF8, ZCF9, ZNC1

Further genes annotated to more specific terms (140):
- SKP1 (SCF ubiquitin ligase subunit)
- UTP5 (Utp5p)
- CTRG_04797 (uncharacterized protein)
- UTP18 (Utp18p)
- GIN4 (protein kinase)
- CTRG_04674 (uncharacterized protein)
- CTRG_04822 (uncharacterized protein)
- MAD2 (spindle checkpoint protein)
- PRP8 (U4/U6-U5 snRNP complex subunit)
- CTRG_04588 (TFIIH complex kinase subunit)
- MED22 (Med22p)
- SIK1 (snoRNP complex protein)
- CDC5 (polo kinase)
- UTP8 (Utp8p)
- DDC1 (Ddc1p)
- RPC53 (DNA-directed RNA polymerase III subunit)
- NHP2 (snoRNA-binding protein)
- RPL27A (60S ribosomal protein eL27)
- TEN1 (Ten1p)
- RAD50 (MRX complex DNA-binding subunit)
- CTRG_04918 (uncharacterized protein)
- MED1 (Med1p)
- CTRG_04058 (nucleocytoplasmic transporter)
- CTRG_05713 (uncharacterized protein)
- CTRG_01091 (mRNA splicing protein)
- DIP2 (snoRNA-binding rRNA-processing protein)
- MED5 (Med5p)
- CTRG_05552 (mediator of RNA polymerase II transcription subunit 14)
- CTRG_03700 (uncharacterized protein)
- RRP9 (Rrp9p)
- MED15 (Med15p)
- ARP9 (Arp9p)
- CTRG_01148 (uncharacterized protein)
- ORC3 (origin recognition complex subunit 3)
- DBF4 (protein serine/threonine kinase activating protein)
- CTRG_01345 (uncharacterized protein)
- CTRG_00357 (uncharacterized protein)
- RPL3 (60S ribosomal protein uL3)
- BUD21 (Bud21p)
- CTRG_02816 (uncharacterized protein)
- UTP13 (Utp13p)
- NOC2 (mRNA-binding ribosome synthesis protein)
- CTRG_03551 (U2-type spliceosomal complex subunit)
- UTP21 (rRNA-processing protein)
- NUP84 (Nup84p)
- CTRG_02311 (RNA binding protein)
- MCD1 (kleisin alpha)
- CTRG_04812 (uncharacterized protein)
- RPL16A (60S ribosomal protein uL13)
- CTRG_00276 (transcription initiation factor IIA large subunit)
- MED7 (mediator complex subunit)
- MED8 (Med8p)
- MLP1 (Mlp1p)
- RRP6 (exosome nuclease subunit)
- HAP5 (Hap5p)
- RCL1 (rRNA-processing endoribonuclease)
- SWI1 (Swi1p)
- CTRG_02726 (nucleolar GTP-binding protein 2)
- NOP5 (RNA-processing protein)
- GAR1 (H/ACA snoRNP pseudouridylase subunit)
- CTRG_03347 (transcription factor TFIIE subunit)
- CTRG_04809 (uncharacterized protein)
- DAD2 (Dad2p)
- CTRG_00709 (uncharacterized protein)
- CDC23 (anaphase promoting complex subunit)
- EST3 (telomerase subunit)
- MEC3 (Mec3p)
- NMD5 (Nmd5p)
- CTRG_01442 (uncharacterized protein)
- SET1 (histone methyltransferase)
- CTRG_05341 (U4/U6-U5 snRNP complex subunit)
- SRB9 (Srb9p)
- CTRG_05878 (uncharacterized protein)
- KAP120 (Kap120p)
- APC1 (anaphase promoting complex subunit 1)
- PES1 (mRNA-binding ribosome synthesis protein)
- CTRG_04586 (uncharacterized protein)
- CTRG_04346 (peptidylprolyl isomerase)
- PRP45 (mRNA splicing protein)
- MED4 (Med4p)
- SRB8 (Srb8p)
- CTRG_05509 (nucleoporin)
- CDC68 (chromatin-remodeling protein)
- NAN1 (Nan1p)
- CTRG_01748 (uncharacterized protein)
- UTP4 (Utp4p)
- MTR10 (Mtr10p)
- STN1 (Stn1p)
- RPB7 (DNA-directed RNA polymerase II subunit)
- NEP1 (18S rRNA pseudouridine methyltransferase)
- CTRG_02434 (RSC chromatin remodeling complex ATPase subunit)
- NOG1 (putative GTPase)
- UTP9 (Utp9p)
- TOA2 (transcription initiation factor IIA subunit gamma)
- CTRG_04010 (uncharacterized protein)
- CTRG_02727 (nucleolar GTP-binding protein 2)
- CTRG_00522 (chromatin-remodeling ATPase)
- CTRG_01220 (linker nucleoporin)
- CDC4 (SCF ubiquitin ligase complex subunit)
- CTRG_02220 (FG-nucleoporin)
- POL30 (proliferating cell nuclear antigen)
- SNF2 (SWI/SNF catalytic subunit)
- DAD1 (Dad1p)
- CTRG_00764 (rRNA-processing protein)
- MED18 (Med18p)
- MED10 (mediator complex subunit)
- CDC7 (serine/threonine protein kinase)
- CTRG_03973 (importin-alpha export receptor)
- NPL6 (Npl6p)
- MED17 (Med17p)
- MED11 (Med11p)
- CTRG_01089 (transcription factor IIF subunit)
- MED20 (Med20p)
- GLE1 (nucleoporin)
- POP4 (RNase P/RNase MRP complex subunit)
- CTRG_01229 (uncharacterized protein)
- CTRG_01126 (uncharacterized protein)
- TAF4 (Taf4p)
- CTRG_02245 (mediator of RNA polymerase II transcription subunit 6)
- SOH1 (Soh1p)
- CTRG_04645 (karyopherin beta)
- NSP1 (FG-nucleoporin)
- MED9 (Med9p)
- CRM1 (exportin)
- CGT1 (mRNA guanylyltransferase)
- DLH1 (recombinase)
- DAM1 (Dam1p)
- UTP15 (snoRNA-binding rRNA-processing protein)
- CTRG_03476 (U2 snRNP complex subunit YSF3)
- CTRG_04401 (origin recognition complex subunit 6)
- CTA26 (Cta26p)
- CTRG_01397 (TATA-binding protein-associated factor TAF7)
- CTRG_00743 (uncharacterized protein)
- CTRG_05681 (uncharacterized protein)
- NOP1 (rRNA methyltransferase)
- EST1 (Est1p)
- NUP49 (FG-nucleoporin)
- PWP2 (snoRNA-binding rRNA-processing protein)
- SNF5 (Snf5p)
- CTRG_02929 (TFIIH/NER complex subunit)

Identifier: GO:0005634
Synonyms: cell nucleus
Parent terms: is a intracellular membrane-bounded organelle
Child terms with annotated genes: nuclear envelope (21); nuclear lumen (64); nuclear protein-containing complex (128)
